Organism: Dictyostelium discoideum
Source: Gene Ontology annotations
Aspect: molecular function
Evidence codes: IBA biological aspect of ancestor; IDA direct assay; IEA electronic annotation; ISS sequence or structural similarity

Genes annotated directly (25):
- abpA (actin binding protein A): enables, IDA PMID:6746725
- act1 (hypothetical protein): enables, IDA PMID:1057168; IBA
- act10 (hypothetical protein): enables, IDA PMID:1057168; IBA
- act11 (hypothetical protein): enables, IDA PMID:1057168; IBA
- act12 (hypothetical protein): enables, IDA PMID:1057168; IBA
- act13 (hypothetical protein): enables, IDA PMID:1057168; IBA
- act14 (hypothetical protein): enables, IDA PMID:1057168; IBA
- act15 (hypothetical protein): enables, IDA PMID:1057168; IBA
- act16 (hypothetical protein): enables, IDA PMID:1057168; IBA
- act17 (hypothetical protein): enables, IBA; ISS PMID:293714
- act18 (hypothetical protein): enables, IBA; ISS PMID:3003365
- act19 (hypothetical protein): enables, IDA PMID:1057168; IBA
- act2 (hypothetical protein): enables, IDA PMID:1057168; IBA
- act20 (hypothetical protein): enables, IDA PMID:1057168; IBA
- act21 (hypothetical protein): enables, IDA PMID:1057168; IBA
- act29 (hypothetical protein): enables, ISS
- act4 (hypothetical protein): enables, IDA PMID:1057168; IBA
- act5 (hypothetical protein): enables, IDA PMID:1057168; IBA
- act6 (hypothetical protein): enables, IDA PMID:1057168; IBA
- act7 (hypothetical protein): enables, IDA PMID:1057168; IBA
- act8 (hypothetical protein): enables, IDA PMID:1057168; IBA
- act9 (hypothetical protein): enables, IDA PMID:1057168; IBA
- DDB_G0281889 (hypothetical protein): enables, IEA; IBA
- tubA (alpha tubulin): enables, IDA PMID:6352709; IEA; IBA
- tubB (beta tubulin): enables, IDA PMID:6352709; IEA; IBA

Genes annotated directly: enables, ISS; IBA (8):
act22 act23 act24 act25 act26 act27 act28 act3

Genes annotated directly: enables, IBA (4):
- act33 (hypothetical protein)
- arpH (actin related protein 10)
- fia (actin domain-containing protein)
- act31 (actin related protein)

GO term: structural constituent of cytoskeleton
The action of a molecule that contributes to the structural integrity of a cytoskeletal structure.
Identifier: GO:0005200
Parent terms: is a structural molecule activity
